Factor: ADNP (activity dependent neuroprotector homeobox)
Organism: Homo sapiens
Source: ChIP-Atlas target genes
Method: ChIP-seq peaks within 1 kb of the transcription start site, averaged over public experiments; at most 1,000 genes are listed

Genes ranked by mean peak score (1000):
TRMT2A, RANBP1, OSCAR, NDUFA3, PSMD9, HPD, RFX1, ZDHHC12, ZNF335, PLEKHG2, UBE2L3, AP2A2, GTF2H4, USP35, KCTD21, NUCKS1, VPS37D, CORO1C, COASY, BRAP, ACAD10, RAC1, AHCY, MTRNR2L8, SLC29A3,
PIH1D1, SDHAF4, ARHGEF1, SCAMP4, ADAT3, NDUFS7, PIGBOS1, PIGB, ZNF764, PPP6C, KXD1, MTRNR2L2, CHMP6, CACTIN, SPHK2, RPL18, SHFL, PGPEP1, METTL14, CLPB, KDM4B, TOR1A, DRG2, ALDH16A1, SIRT5,
UBFD1, EARS2, CCDC43, PDLIM7, MLLT1, C19orf25, UBE4A, SMU1, SORBS1, SWSAP1, NR6A1, ADRM1, TKT, FBXW5, C8G, CMIP, TERF2, HLA-E, EHBP1L1, FXN, RIF1, CSRNP1, TFB1M, ISOC2, SLC29A2,
TJP3, ADAMTS14, PRMT1, PAXX, RPL36, GATA1, PDE4A, GNG7, DTD1, UTP25, SPOCD1, MRPL54, APBA3, TLE2, EPS15, ZDHHC24, ACTN3, PAK4, SRXN1, CCDC22, CEP164, CPPED1, SETD1A, ZNF184, CABLES2,
ARRDC2, TSC1, GFI1B, HPS1, SYNJ2, NLRX1, NICN1, SPATA2, TIPARP, HEATR3, TRABD, RAB11B, PRAME, RAP1GAP, NPAS4, TCIRG1, PLA2G12A, SMARCD2, PNN, GABPB2, CDC42BPG, CCNT1, ZNF638, MRPL45, DYM,
ALKBH7, PRMT5, NRROS, EFNA4, TENT2, BCL9L, LDLRAP1, TAF1C, UIMC1, SLC25A16, MVB12A, WDR43, ZFP36L1, SRRD, HPS4, RBM4B, PDCL, KANK2, RPL37A, MIDN, PKD2L2, DDA1, SGSM1, AARS2, TCF3,
ATG16L1, SPC24, KIF2C, GTF2H5, CYRIB, MAST3, ATP6V0E2, ADNP, RPS14, CDC25B, ASAP3, LTO1, TUFM, SH2B1, UBE2V2, NIPA2, CFD, SLC27A4, HMGN4, TMC6, MRPL39, KCNK5, GTPBP3, ANO8, TMEM209,
RPL6, PPAN-P2RY11, PPAN, FKBPL, SRCIN1, GRSF1, IPO13, TRMT1, CHST12, RCC1, UBXN4, ICMT, GRPEL2, SLC35B1, ZCCHC14, SYMPK, FOXA3, BLVRB, SPAG4, SEMA4B, RPS6, DMAC2, SMCO4, PNPLA6, SYCN,
WASF2, MEGF9, NAE1, GAMT, MTCL2, SREBF2, CTPS1, LUC7L2, FMC1-LUC7L2, ABCB8, SNUPN, SIRT4, PRUNE1, MINDY1, SLC60A2, NOM1, RGPD2, RGPD1, TADA3, ARPC4-TTLL3, ARPC4, SRPK1, SNIP1, JADE2, UBE2Q1,
MEGF8, ARNT, ZSWIM4, TIA1, LRRC37B, SLC30A6, ZZEF1, CYB5D2, SLC12A4, RHEB, NACC1, ARMC7, SLC2A1, ENSA, ARHGAP45, CLK3, ATP5MC1, ZNF341, IL40, TTC38, MED23, ZNF3, TADA1, MAPKAPK5, RAB4B,
RPS29, MKNK2, POLR3E, TCTN3, AKT2, CLTB, ZKSCAN3, EMC4, ARAF, GADD45GIP1, SMG8, GPSM2, SLC4A1, POLG, H6PD, USP48, SEC13, SLC25A20, ZNF234, RITA1, KDM3B, DDX54, ZNF398, VPS37C, RAB2A,
PGBD2, PPIG, IL33R, PDLIM1, PPP1R7, PASK, STX16, EEF2K, EIF3CL, EIF3C, CTR9, FMC1, DPP3, PPIA, PPP1R13L, TIMM22, RAB8A, DPP9, ILF2, FOXK2, PUS7L, MOB3A, IZUMO4, IRAK4, FBXL19,
VSTM4, UBOX5, FASTKD5, MATR3, RIOX1, KBTBD3, AASDHPPT, TRIP4, CRTAP, TP53RK, UNC93B1, POFUT1, PLAGL2, NDUFAB1, SACK1D, TIMM10, ZSCAN25, CLPP, ZBTB6, FCHO1, GADD45B, UEVLD, HAUS7, PRELID2, GRK6,
PTK2B, LARP1, IQSEC3, SNU13, XKR7, SUOX, TRAPPC14, CBX1, MED18, TDRD7, HSCB, CHEK2, EIF2D, CCDC71L, ZBTB3, SMARCC2, PPP6R3, RAB5C, ZBTB35, WDR59, MARS1, ARHGAP9, SAE1, SYT11, GON4L,
MOSPD3, SUPV3L1, TXN, SBNO2, RABGEF1, SNRPC, ELOF1, LASP1, HLCS, COX20, FEM1A, TMC8, DGAT2, RABGGTA, HPS6, ZNF207, ZNF789, TSACC, CCT3, SCAMP1, JAGN1, RHBDF1, PTPRA, DHRS13, ANKRD13C,
CTDSP1, DENND6A, THG1L, CAPN2, CLCC1, SLF2, TK1, NEDD1, SLC38A10, DMXL1, ADAMTSL5, WSCD2, COMMD1, CCT4, NUTM1, NOP10, SAR1A, PCCB, PMS2, AIMP2, AURKAIP1, ANAPC15, TIGD1, EIF4E2, RAPGEF1,
POLR2D, ATP5IF1, WIPI2, UBXN8, B4GALT7, SARAF, CNTRL, C5, PKN3, CAND2, TMPRSS9, RBM47, PLIN3, CEP78, SKIC3, EVA1B, ALOXE3, CDK5RAP1, HBS1L, EAPP, CAPG, CYREN, ASF1B, VARS1, PANK3,
OR1F1, ZNF582, RBM17, EIF5A, SNAP29, PI4KA, OPA3, DAZAP1, OR2AT4, GPR160, TOP3B, PHF19, COPS4, ST6GALNAC6, RAB11FIP1, TMEM259, KLHL8, CBX4, ZNF839, SYT3, KPNB1, RBBP5, SNX29, VPS52, RPS18,
RAB35, M6PR, KLRG1, DEPDC5, TMEM37, KIF16B, TMEM214, EHD2, RANBP3, CCDC124, ATP8B3, ZW10, DHX15, ZC3H6, TIMM17A, ACTL6A, PPP1R8, NTAN1, MARCHF2, C8orf76, SYCE2, SUSD3, RPL32, CCDC117, STK40,
CAST, FAM161B, COQ6, UBE2I, HDAC11, RNF114, ABHD16A, CCZ1B, NCOA1, GALNT10, NOL10, PINK1, GPCPD1, GEMIN6, ZFP69, MBNL1, MUL1, CDK9, EEF1AKMT1, SLC25A44, MRPL35, MADCAM1, DPM2, NUP214, DOLPP1,
DIPK1B, MARF1, OLFM2, CFAP418, ROM1, PTPN11, EML3, UBE3C, DYNLRB1, AXL, STMP1, KDSR, DNASE2, AARSD1, PREB, HTR5A, DCT, GART, DHX16, NUDT8, CDC42, YPEL1, TFAM, MYLIP, FBXO31,
CFAP107, DOT1L, RNF24, NEMF, HDGFL2, USP45, ADISSP, TMEM35B, PLBD2, PCBD2, CLASRP, PITPNA, NCAM2, UTP3, KPTN, TNFSF9, RPN2, MROH8, CFAP36, ZNF391, ZNF268, RBM5, COPB2, TOR1B, PALM3,
CDA, PPIL2, LOXL4, CDK5RAP3, DAGLB, TYROBP, MRPS5, TPK1, SSBP2, CRLF3, RBM45, MORC3, GTF2H2C, ZNF93, SACM1L, GTF2H2C_2, PARN, HSPB1, ATP6V1E1, NUP85, GTF2H2, CRKL, API5, DCAF10, SRF,
SAMD8, MTRNR2L9, METAP1, AP3S2, SLC39A13, FBXO6, PEX6, U2AF2, PPID, PEAK3, DDX23, CBFA2T2, EMID1, DYNC2I1, NCOA6, ELAVL1, LZTR1, BCAS1, FAM8A1, EFR3A, ABCA7, SMN2, SMN1, SLC48A1, KTN1,
AP3B1, TMEM242, METTL3, H4C8, RILPL1, RNF216, INPP5B, GALNT11, RELCH, PIGN, ZNF500, KNL1, ITPKC, COQ8B, RGS19, OPRL1, INTS5, XPO5, POLH, ELK3, ARHGAP35, ZNF346, CXorf58, PPP5D1P, CALM3,
RPS24, MPC1, RABEPK, ZNF34, CROCC, SSBP1, NDUFB4, MTHFSD, DYRK1A, ARHGEF3, LPIN3, DNMT1, TENT5B, TIMM9, KIAA0586, VKORC1, VCL, BTG2, TBL3, STARD3NL, CYLD, PRR5, DEPDC7, CRTC1, NFE2,
MRPL40, HIRA, RAD21L1, GOT2, PMM1, TCFL5, YJU2B, FAM168B, ANLN, LDHD, FLNB, MCM7, AP4M1, SF3A2, RCCD1, PLEKHJ1, MTOR, FHIP1B, AGRN, PRTN3, GPAM, GGT1, SYCP2L, MECR, PAFAH2,
HEATR1, STARD10, RAD54L2, ELOVL2, PLIN5, MELTF, DNAJC11, SMYD3, CAMK1, MAP3K10, VPS33A, FAM220A, CGB2, ABHD3, ZFYVE19, TNFRSF10A, DNAJC17, RHEX, ARAP1, NPRL3, MAPK1, CHMP7, IFT38, ECSIT, UFD1,
PRXL2C, CDC45, RASGRP2, MAPK6, ABRAXAS2, YIF1B, NEU1, STXBP3, METTL23, WIPF2, RASA4, CD2BP2, MRPL42, CTDSPL2, SPRYD7, ATP6V0E1, MST1, URI1, EP400, SDF2L1, ASCC1, ANAPC16, BAX, ARF1, ZC3H14,
FUT5, SRC, LPIN2, ATMIN, ID1, RPS12, PSMC5, HOMEZ, FTSJ3, FCER2, NCOA7, KYAT1, CTH, MYO1H, FXYD7, ENOSF1, TP53I3, KIAA0513, FAM193B, NME1-NME2, NME1, TPCN1, FAABTP, NSFL1C, DRC10,
GABARAPL1, PAXBP1, PTCD1, NBN, CPSF4, BNIP1, MYO18A, LRRC8A, NSUN4, KATNIP, GTF3C1, PNPLA4, UQCR11, BRAF, KISS1R, EGLN2, NOB1, XKR8, SRP9, ABT1, NUDT15, CTTN, SLC25A1, ALKBH2, DFFA,
CLDN14, RIN3, MAPRE1, B3GNT3, PPIL3, NIF3L1, LMTK3, DMPK, PIGW, MYO19, ZNF775, NBEAL1, NR1H3, ACP2, TBX6, UQCC3, LBHD1, ATP13A1, MRPL38, LRRC37A3, MYNN, VPS53, FASTKD4, CDK11A, VIPR1,
KATNB1, HMGA1, MED1, LCMT1, DRAM1, USP42, ACTR1B, NEK6, MICU2, KDM4A, STAT3, PI4K2A, IFTAP, DMAP1, PSMB2, PRRG2, NOSIP, RABL3, NMUR1, GTF2E1, ANKLE2, IFIT3, ZFAND1, LGALS1, CREB3L2,
FLVCR1, DIP2B, SH3GLB2, CDAN1, SELPLG, ZBTB45, MATCAP2, SOAT1, SNRNP25, POLR3K, POLM, UBE2S, RWDD2B, CRYBB1, ZDHHC18, MEX3C, ARL4A, POMK, ZSCAN12, TMPO, PWP2, LOC102724159, C5AR2, ZYX, TMEM9,
CARD11, ZBTB40, PDS5A, PC, SLC7A2, LSM12, EXD1, CHP1, DNAAF3, CCZ1, ZNF343, MAD2L1BP, GTPBP2, RCN1, PKN1, NUF2, ICAM1, RPS8, PI16, ASGR1, TCEA2, PSMB6, ERMAP, ZNF668, PIP5K1C,
NCAPH, CDT1, ZCCHC17, TMBIM1, SNRNP40, GHITM, PRRT3, NRL, E4F1, DCAF11, MUS81, ADAM15, MIA2, FKBP8, MACROD1, CCDC107, SERINC5, KIFC3, XRCC2, SEC61A2, RAB5IF, HIBADH, TTYH3, DNAJC14, ZYG11A,
PSMD4, HEXIM1, HDHD3, DGCR8, BRAT1, SLC61A1, SLC25A19, RRBP1, ELP6, C1QTNF6, FZD4, CSH1, TMEM161A, TRAF6, RAG1, MPV17L2, IPO9, COQ3, YTHDC2, RELB, ZNF425, FCHSD2, BTNL10P, SYTL3, DEF8,
HNRNPM, SLC35E2A, PTRHD1, FRG1, CENPO, NEK2, CDK11B, CCDC116, ANKRD62, S100A3, POLR2J3, H2BC12, H2AC12, TIMP1, THAP7, RHNO1, KLHL21, FOXM1, ARFGEF2, VTA1, RHBDL1, NMBR, KAT5, IRF2BP1, GLIS2,
SNX3, NSMCE1, CDKL4, TPM4, HYOU1, EPHB4, CRK, ADCK5, PRKAR1B, ORC2, ARL2, PPP1R37, UBASH3A, TMEM156, NEK9, MDM4, LOC388282, KCTD2, FAM234A, COMMD2, ATP5PD, SCAND3, UTP11, ZNF24, WDR76,
WDR38, TPR, SNPH, SEPTIN9, RNASE4, ODR4, ANG, ZNF646, TMED1, MATK, C17orf75, PSMB7, METTL26, SEC63, CNN1, VPS35L, TTI2, RPL27, KAT6A, LY96, LSM5, HDAC5, ARPC3, TRIM65, PKMYT1
